Organism: Homo sapiens
Source: miEAA, NPInter mature

microRNAs (70):
hsa-miR-369-3p hsa-miR-520f-3p hsa-miR-378a-5p hsa-miR-20b-3p hsa-miR-217-5p hsa-miR-3064-3p hsa-miR-138-2-3p hsa-miR-328-3p hsa-miR-486-3p hsa-miR-1249-3p hsa-miR-3666 hsa-miR-708-3p hsa-miR-378e hsa-miR-378c hsa-miR-526b-3p hsa-miR-3139 hsa-miR-4295 hsa-miR-874-3p hsa-miR-142-3p hsa-miR-21-3p hsa-miR-488-3p hsa-miR-186-3p hsa-miR-28-3p hsa-miR-454-3p hsa-miR-93-3p
hsa-miR-130a-3p hsa-miR-130b-3p hsa-miR-214-5p hsa-miR-301a-3p hsa-miR-520d-5p hsa-miR-125a-3p hsa-miR-378i hsa-miR-519d-3p hsa-miR-320c hsa-miR-301b-3p hsa-miR-5688 hsa-miR-377-3p hsa-miR-500b-5p hsa-miR-384 hsa-miR-539-3p hsa-miR-6866-3p hsa-miR-5590-3p hsa-miR-372-3p hsa-miR-149-3p hsa-miR-106a-3p hsa-miR-144-3p hsa-miR-4429 hsa-miR-10a-3p hsa-miR-3529-5p hsa-miR-106b-3p
hsa-miR-10b-3p hsa-miR-188-3p hsa-miR-6504-3p hsa-miR-495-3p hsa-miR-302d-3p hsa-miR-362-5p hsa-miR-216a-3p hsa-miR-425-5p hsa-miR-302a-3p hsa-miR-590-3p hsa-miR-329-3p hsa-miR-320b hsa-miR-125b-5p hsa-miR-374a-3p hsa-miR-382-5p hsa-miR-4319 hsa-miR-378d hsa-miR-302b-3p hsa-miR-373-3p hsa-miR-361-3p

microRNA set: RP11-325F22.3
